breast carcinoma in situ
Rattus norvegicus, Alliance of Genome Resources disease annotations

An in situ carcinoma that is located in the breast.

Identifier: DOID:8791
Synonyms: carcinoma in situ of breast; non-infiltrating carcinoma of breast
Parent terms: is a breast carcinoma; is a in situ carcinoma
Child terms with annotated genes: ductal carcinoma in situ (54); mammary Paget's disease (1)
Evidence codes: IEA electronic annotation

Associated genes (1):
- Igf2r (insulin-like growth factor 2 receptor): implicated via orthology, IEA based on IGF2R (Hsa)

Further genes annotated to more specific terms (54):
- Tp53 (tumor protein p53)
- Brca1 (BRCA1, DNA repair associated)
- Areg (amphiregulin)
- Hif1a (hypoxia inducible factor 1 subunit alpha)
- Bcl2 (BCL2, apoptosis regulator)
- Timp4 (TIMP metallopeptidase inhibitor 4)
- Tymp (thymidine phosphorylase)
- Akr1c3 (aldo-keto reductase family 1, member C3)
- Birc5 (baculoviral IAP repeat-containing 5)
- Pak2 (p21 (RAC1) activated kinase 2)
- Tert (telomerase reverse transcriptase)
- Ccnd2 (cyclin D2)
- Akr1c14 (aldo-keto reductase family 1, member C14)
- Ccnd1 (cyclin D1)
- Klk10 (kallikrein related-peptidase 10)
- Anxa1 (annexin A1)
- Ang2 (angiogenin, ribonuclease A family, member 2)
- Brca2 (BRCA2, DNA repair associated)
- Fosl1 (FOS like 1, AP-1 transcription factor subunit)
- Socs3 (suppressor of cytokine signaling 3)
- Akr1c19 (aldo-keto reductase family 1, member C19)
- Erbb3 (erb-b2 receptor tyrosine kinase 3)
- Akr1c3l1 (aldo-keto reductase family 1 member C3-like 1)
- Ptk2 (protein tyrosine kinase 2)
- Prkca (protein kinase C, alpha)
- Hoxb13 (homeo box B13)
- Erbb2 (erb-b2 receptor tyrosine kinase 2)
- Notch4 (notch receptor 4)
- Akr1c1 (aldo-keto reductase family 1, member C1)
- Bnip3 (BCL2 interacting protein 3)
- Rela (RELA proto-oncogene, NF-kB subunit)
- Akr1c12l1 (aldo-keto reductase family 1, member C12-like 1)
- Mmp9 (matrix metallopeptidase 9)
- Ang (angiogenin)
- Src (SRC proto-oncogene, non-receptor tyrosine kinase)
- Stat5a (signal transducer and activator of transcription 5A)
- Ptges (prostaglandin E synthase)
- Pgr (progesterone receptor)
- Erbb4 (erb-b2 receptor tyrosine kinase 4)
- Casp6 (caspase 6)
- Vegfa (vascular endothelial growth factor A)
- Ptgs2 (prostaglandin-endoperoxide synthase 2)
- Socs2 (suppressor of cytokine signaling 2)
- Akr1c13 (aldo-keto reductase family 1, member C13)
- Socs1 (suppressor of cytokine signaling 1)
- Mmp2 (matrix metallopeptidase 2)
- Rb1 (RB transcriptional corepressor 1)
- Cdkn1a (cyclin-dependent kinase inhibitor 1A)
- Ar (androgen receptor)
- St14 (ST14 transmembrane serine protease matriptase)
- Tff1 (trefoil factor 1)
- Top2a (DNA topoisomerase II alpha)
- Timp2 (TIMP metallopeptidase inhibitor 2)
- Flt1 (Fms related receptor tyrosine kinase 1)
